Organism: Mus musculus
Source: CellMarker 2.0
Tissue: Lung
Condition: normal

Marker genes (10):
- inducible nitric oxide synthase(iNOS): experiment (PMID 28101568)
- IL-12: experiment (PMID 27895424)
- Mmp12 (matrix metallopeptidase 12): experiment (PMID 34446466)
- Ccr7 (C-C motif chemokine receptor 7): reported as CD197; experiment (PMID 28101568)
- Nos2 (nitric oxide synthase 2, inducible): reported as iNOS; experiment (PMID 27895424, 35302861)
- Irf5 (interferon regulatory factor 5): experiment (PMID 27895424)
- Cd40 (CD40 antigen): experiment (PMID 28101568)
- Il6 (interleukin 6): experiment (PMID 34446466)
- Tnf (tumor necrosis factor): reported as TNF-alpha; experiment (PMID 27895424, 31060902)
- Il12a (interleukin 12a): experiment (PMID 31060902)

Cell type: M1 macrophage, Lung
Cell Ontology: CL:0000863
Papers: IRF5 regulates lung macrophages M2 polarization during severe acute pancreatitis in vitro. World journal of gastroenterology 2016 (PMID 27895424) | Puerarin inhibits M2 polarization and metastasis of tumor-associated macrophages from NSCLC xenograft model via inactivating MEK/ERK 1/2 pathway. International journal of oncology 2017 (PMID 28101568) | The Notch ligand DNER regulates macrophage IFNγ release in chronic obstructive pulmonary disease. EBioMedicine 2019 (PMID 31060902) | Macrophage-derived IL-6 trans-signalling as a novel target in the pathogenesis of bronchopulmonary dysplasia. The European respiratory journal 2021 (PMID 34446466) | Allergic airway recall responses require IL-9 from resident memory CD4 + T cells. Science immunology 2022 (PMID 35302861)
